GO term: negative regulation of neuron differentiation
Species: Bos taurus
Database: Gene Ontology annotations
Description: Any process that stops, prevents, or reduces the frequency, rate or extent of neuron differentiation.
Identifier: GO:0045665
Synonyms: down regulation of neuron differentiation; down-regulation of neuron differentiation; downregulation of neuron differentiation
Parent terms: is a negative regulation of cell differentiation; is a regulation of neuron differentiation
Regulates: negatively regulates neuron differentiation
Child terms with annotated genes: negative regulation of mechanoreceptor differentiation (1); negative regulation of photoreceptor cell differentiation (1); negative regulation of amacrine cell differentiation (1); negative regulation of dopaminergic neuron differentiation (1); negative regulation of forebrain neuron differentiation (1)
Aspect: biological process
Evidence codes: IBA biological aspect of ancestor; IEA electronic annotation; ISS sequence or structural similarity

Genes annotated directly (3):
- HES1 (hes family bHLH transcription factor 1): involved in, IBA
- HEY1 (hes related family bHLH transcription factor with YRPW motif 1): involved in, IBA
- MED1 (mediator complex subunit 1): involved in, ISS; IEA

Genes annotated directly: involved in, IEA (9):
- ASCL1 (achaete-scute family bHLH transcription factor 1)
- BMP7 (bone morphogenetic protein 7)
- CNTN4 (contactin 4)
- DISP3 (dispatched RND transporter family member 3)
- DIXDC1 (DIX domain containing 1)
- PTBP1 (polypyrimidine tract binding protein 1)
- RESTB (RE1 silencing transcription factor B)
- SIX3 (SIX homeobox 3)
- TUNAR (transmembrane neural differentiation associated intracellular calcium regulator)

Further genes annotated to more specific terms (3):
- SHH (sonic hedgehog signaling molecule)
- DLX2 (distal-less homeobox 2)
- POU4F2 (POU class 4 homeobox 2)
